EHT 1610
Homo sapiens, Probes & Drugs

Targets (11):
- CLK1 (CDC like kinase 1): biochemical pActivity 8.04; cellular pActivity 6.44
- CLK2 (CDC like kinase 2): biochemical pActivity 7.49
- CLK3 (CDC like kinase 3): biochemical pActivity 5.85
- CLK4 (CDC like kinase 4): biochemical pActivity 7.5; cellular pActivity 7.1
- DYRK1A (dual specificity tyrosine phosphorylation regulated kinase 1A): biochemical pActivity 8.86; cellular pActivity 7.65
- DYRK1B (dual specificity tyrosine phosphorylation regulated kinase 1B): biochemical pActivity 9.23; cellular pActivity 7.34
- DYRK2 (dual specificity tyrosine phosphorylation regulated kinase 2): biochemical pActivity 8.5; cellular pActivity 6.49
- DYRK3 (dual specificity tyrosine phosphorylation regulated kinase 3): biochemical pActivity 7.68
- DYRK4 (dual specificity tyrosine phosphorylation regulated kinase 4): biochemical pActivity 5.8
- GSK3A (glycogen synthase kinase 3 alpha): biochemical pActivity 8.04
- GSK3B (glycogen synthase kinase 3 beta): biochemical pActivity 6.82; cellular pActivity 5.27
